# actin cytoskeleton reorganization (GO:0031532)

Organism: Danio rerio
Source: FishEnrichr library GO Biological Process GeneRIF
Set type: genes linked to the term through PubMed papers that mention both

Genes (10):
- mmp14b (matrix metallopeptidase 14b (membrane-inserted))
- rhoab (ras homolog gene family, member Ab)
- mid1ip1l (MID1 interacting protein 1, like)
- nsmaf (neutral sphingomyelinase (N-SMase) activation associated factor)
- 192346
- ptk7b (protein tyrosine kinase 7b)
- mapk1 (mitogen-activated protein kinase 1)
- mmp14a (matrix metallopeptidase 14a (membrane-inserted))
- mapk3 (mitogen-activated protein kinase 3)
- myo1ea (myosin IEa)
